Organism: Mus musculus
Source: miEAA, miRTarBase mature

microRNAs (31):
mmu-miR-1187 mmu-miR-1b-5p mmu-miR-297b-3p mmu-miR-3473b mmu-miR-381-3p mmu-miR-466a-3p mmu-miR-466a-5p mmu-miR-466b-3p mmu-miR-466c-3p mmu-miR-466d-3p mmu-miR-466d-5p mmu-miR-466e-3p mmu-miR-466e-5p mmu-miR-466f-3p mmu-miR-466i-5p mmu-miR-466k mmu-miR-466l-5p mmu-miR-466m-3p mmu-miR-466n-3p mmu-miR-466o-3p mmu-miR-466p-3p mmu-miR-466p-5p mmu-miR-467g mmu-miR-539-3p mmu-miR-666-3p
mmu-miR-669f-3p mmu-miR-669m-3p mmu-miR-743a-3p mmu-miR-743b-3p mmu-miR-762 mmu-miR-7b-5p

microRNA set: Rasa2
